Organism: Homo sapiens
Source: Probes & Drugs

Targets (8):
- ACVR1 (activin A receptor type 1): inhibitor; biochemical pActivity 6.04
- ACVR1B (activin A receptor type 1B): inhibitor; biochemical pActivity 6.12
- ACVR2B (activin A receptor type 2B): inhibitor; biochemical pActivity 7.92
- COQ8A (coenzyme Q8A): inhibitor; biochemical pActivity 5.92
- RET (ret proto-oncogene): inhibitor; biochemical pActivity 6.28
- RIPK2 (receptor interacting serine/threonine kinase 2): inhibitor; biochemical pActivity 7.23
- RIPK3 (receptor interacting serine/threonine kinase 3): inhibitor; biochemical pActivity 5.79
- TGFBR1 (transforming growth factor beta receptor 1): inhibitor; biochemical pActivity 5.69

Compound: GW440137A
